Organism: Homo sapiens
Source: Enrichr library PFOCR Pathways 2023
Set type: genes read from a pathway figure of a published paper
Resource: https://pfocr.wikipathways.org/

Genes (10):
AFP AMOT APC AREG CCN2 ID2 MYC PATJ SMAD4 TAFAZZIN

Gene list: PMC6540463 F4
Study: PMC6540463
